microRNA set: Man1a
Species: Mus musculus
Database: miEAA, miRTarBase mature

microRNAs (1):
- mmu-miR-425-5p
